Gene set: 15755681-Table2
Species: Homo sapiens
Database: Harmonizome dataset GeneSigDB Published Gene Signatures
Study: PMID:15755681
Link: http://genesigdb.org/genesigdb/signaturedetail.jsp?signatureId=15755681-Table2
Set type: PubMedID
Association: gene-PubMedID associations by PubMedID of publication reporting gene signature
Measurement: association by data aggregation

Genes (29):
ITGB1, SLC35A1, TNFSF10, CCR5, MYC, TOP1, HLTF, TSC22D1, PARP1, HSPA1A, CYP1A2, CHST4, ATP6V1B2, PTPN6, CREB1, CHST2, ZEB1, NR4A2, TPST2, GABPB1, COX15, ZNF354A, DAXX, CDC16, ERBB4,
RGS14, MAPK1, TCF21, BAG1
